fluoxetine pharmacokinetics pathway
Rattus norvegicus, Rat Genome Database Pathway Ontology annotations

The pathway of processing - absorption, distribution, metabolism or elimination - of fluoxetine. Genetic variations can result in changes in the availability of the drug.

Identifier: PW:0002029
Parent terms: is a fluoxetine drug pathway
Evidence codes: ISO sequence orthology

Genes annotated directly: ISO from SMPDB (5):
- Cyp2c6 (cytochrome P450, family 2, subfamily C, polypeptide 6)
- Cyp2d4 (cytochrome P450, family 2, subfamily d, polypeptide 4)
- Cyp3a2 (cytochrome P450, family 3, subfamily a, polypeptide 2)
- Cyp3a9 (cytochrome P450, family 3, subfamily a, polypeptide 9)
- Slc6a4 (solute carrier family 6 member 4)
